# TWIST1 (twist family bHLH transcription factor 1)

Organism: Homo sapiens
Source: ChEA3 tissue library, urinary
Content: genes co-expressed with the factor in samples of this tissue

Co-expressed genes (300):
GLI2, TWIST2, MEX3B, SCARF2, KLF14, PRCC, MKX, PITX2, DACT1, SLC10A4, LMNB2, CDKN2C, BRME1, BCORL1, E2F3, PDGFRL, FZD2, CAND2, LHX2, CDK2, ZFHX4, GLI3, ESX1, DNMT1, PHF13,
CDKN2A, UHRF1, ZBTB2, GATA6, UBAP2L, NTN1, LDLRAD3, FANCE, TYMS, HMGB2, ANKRD34A, DVL2, KMT5A, PRDM13, UBQLN4, CCDC102A, NCAPD2, RANBP1, UBE2S, KIF7, HOXD12, FBL, PIP5K1A, FGD1, NUP188,
EXOSC10, SMPD4, MAZ, HOXA11, MYBL2, SYDE1, KHSRP, ELOVL2, FSD1, FHL1, WRAP53, NUP153, FBLN2, WASF1, ENTREP3, PTBP1, SV2A, CNIH2, TMEM201, NOC2L, PRDM8, FMN2, NUP62, FAM53C, PCOLCE,
HMGN2, MAST2, CDK5R1, CDC25B, SF3B4, CDCA4, FOXM1, GNL1, PPP5C, ERCC2, CTB-50L17.10, MYOD1, SRM, FOXD1, LLGL1, H2AX, H1-10, RBM24, DKC1, CCDC85B, CA5BP1, COL6A2, WNT5B, C1QL4, ELK1,
FOXG1, CSNK1E, PANK4, TENM3, SETD1A, HIC1, PKN3, VGLL2, SNRNP200, DPF1, RRM1, HES4, SAC3D1, FHL3, PPRC1, CHAF1A, BRF2, PRMT5, NUMBL, PELP1, RAD54L, DAXX, KIFC1, TRO, KPNB1,
CCNK, GAGE12J, RASSF1, EBF3, RBM10, SSRP1, CLSPN, POLD1, ING1, CCDC86, BRPF1, SUMO2P17, YBX3, GTSE1, ZWINT, NT5DC2, RAVER1, TROAP, COL6A1, FOXD3, FOXK2, FZD9, HAND2, LINC02693, LEF1,
RBM14, ARHGEF2, PA2G4, SPINDOC, IQGAP3, QRICH1, NCAPH, RNF40, NKX3-2, GP1BB, ARHGEF25, RCC1, SAP130, ZNF628, GLI1, SENP3, RPL23A, LPAR1, AMOTL1, ATP8B2, ODF2, CARM1, LRCH2, ILF2, DHX30,
YBX1, HNRNPD, ASXL1, ISL1, SNRPA, RUSC1, ATAD3A, TBX22, ADAT3, RUVBL2, CKAP2L, RPS15, TUBB8B, USP21, THOP1, LMNB1, CCNF, SUPT16H, C4orf46, SMC4, ALYREF, DCLRE1B, C17orf67, INCENP, PITX3,
TOP1, NOP58, CLMP, PAF1, TCF3, ADCY3, MPP2, TOMM40, SERPINH1, RASL10B, SF3A1, ESS2, RP11-201K10.3, MADCAM1, PPAN, STIP1, TRIM28, CDC5L, GEMIN4, GRK6, SART1, MTA1, TLE4, IFRD2, SAMD11,
MAGED4, SF3A3, GATAD2A, DNAAF5, H2BC19P, MCM2, GAGE2A, LIN37, STRN4, TMEM39B, RP11-178C3.8, POGLUT3, CDT1, DEK, DUS3L, GPR161, TARS2, TTLL12, ABCF1, CAD, CNTROB, KRI1, AC013461.1, MDC1, HSF2,
IPO4, HCFC1, ELOVL4, XRCC3, PRR7, PLAGL2, AKIRIN2, USP7, POLR1E, ZNF473, CTAG2, CCT3, TAF15, CACNA1G, TUBG1, SP9, SMG5, RP11-125O5.2, FBN2, CSK, TOE1, C9orf40, NOB1, PRTFDC1, TEAD4,
IGSF9B, B3GALT6, RPA1, EPB41L2, PPM1G, PRPF19, TCOF1, RP11-424C20.2, NCAPD3, HNRNPAB, RP5-994D16.12, ATF4, HES5, NOP2, NOLC1, PRRX2, TIMELESS, ZC3H18, FEN1, TAF5, CFAP20, FBXL19, SAE1, B4GALT2, HSPA14
